Organism: Escherichia coli K-12
Source: Gene Ontology annotations
Aspect: molecular function
Evidence codes: IBA biological aspect of ancestor

Genes annotated directly (1):
- metB (O-succinylhomoserine(thiol)-lyase/O-succinylhomoserine lyase): enables, IBA

GO term: cystathionine gamma-lyase activity
Catalysis of the reaction: L-cystathionine + H2O = 2-oxobutanoate + L-cysteine + NH4+.
Identifier: GO:0004123
Parent terms: is a carbon-sulfur lyase activity
